# positive regulation of chemokine (C-X-C motif) ligand 2 production

Organism: Gallus gallus
Source: Gene Ontology annotations
Aspect: biological process
Evidence codes: IBA biological aspect of ancestor; IEA electronic annotation

Any process that activates or increases the frequency, rate or extent of chemokine (C-X-C motif) ligand 2 production.

Genes annotated directly (4):
- MIF (macrophage migration inhibitory factor): involved in, IEA
- TIRAP (TIR domain containing adaptor protein): involved in, IBA
- TLR4 (toll like receptor 4): involved in, IEA
- CD74 (CD74 molecule): involved in, IEA

Identifier: GO:2000343
Synonyms: positive regulation of CCL2 secretion; positive regulation of CXCL2 production; positive regulation of MIP-2 production; positive regulation of MIP2 production; positive regulation of SCYB2 production
Parent terms: is a positive regulation of chemokine production; is a regulation of chemokine (C-X-C motif) ligand 2 production
Regulates: positively regulates chemokine (C-X-C motif) ligand 2 production
